# Cardiomyopathy due to anthracyclines

Organism: Homo sapiens
Source: Enrichr library Rare Diseases AutoRIF ARCHS4 Predictions
Set type: genes associated with a disease
Resource: https://amp.pharm.mssm.edu/geneshot/

Genes (200):
ABCC1 ABCD1 ACADVL ACP2 ACSL1 AMPD3 ANAPC2 ANPEP ANXA11 AP5B1 AP5Z1 APH1A ARAP1 ARHGAP31 ARHGEF11 ARHGEF2 BCL3 C1QA C1QC CAPG CAPNS1 CAPZB CCR1 CCR5 CD14
CD163 CD4 CD68 CEBPB CHMP4B CHPF2 CLCN7 CREG1 CSF1R CTDSP1 CTSA CTSB CTSD CTSZ DNASE1L1 DNM2 DPP7 EFHD2 EHBP1L1 EHD1 ELF4 ELL EMILIN2 EML3 ENG
ESRRA FBRS FBXW5 FCGRT FLII FOSL2 FURIN GAA GAK GNAI2 GNB2 GNS GPR84 GRAMD1A GRINA GRN H6PD HCK HEXB ICAM1 IFI30 IFNGR2 IGF2R IL13RA1 INF2
ISY1-RAB43 KCNQ1 KHNYN KIAA2013 KLF13 LAMP1 LASP1 LGALS9 LILRB2 LILRB4 LRP10 MAN2B1 MAP2K3 MAP3K11 MAPKAPK2 METRNL MGAT1 MGAT4B MINK1 MMP19 MOB3C MOGS MVP MYH9 MYO9B
NAGLU NCF2 NFKB2 NINJ1 NPL NUCB1 OGDH OGFR OSCAR PACSIN2 PFKFB3 PIK3R5 PILRA PIM3 PLAUR PLEKHM2 PLEKHO2 PLXND1 PNPLA6 PPARD PPP1R12C PPP1R18 PPP6R1 PRKACA PRKCD
PSAP RAB20 RAB35 RAB5C RAB7B RAPGEF1 RELB RNF19B RNH1 RPS6KA1 RXRA SBNO2 SDF4 SECTM1 SEPTIN9 SH3BP5L SIGLEC1 SIGLEC9 SIRPA SLC15A3 SLC16A3 SLC38A10 SLC66A2 SPHK1 SPI1
SPSB1 SQOR SQSTM1 SRC STAB1 STAT6 STK40 STX11 STXBP2 SUN2 SZRD1 TAOK2 TBC1D2B TCIRG1 TEP1 TFE3 TGFB1 TGOLN2 TICAM1 TLN1 TLR2 TMBIM1 TMEM127 TMEM259 TMEM63B
TNFAIP2 TNFRSF14 TNFRSF1A TNFRSF1B TNIP1 TNS3 TOM1 TPCN1 TPP1 TRIM25 TRIP10 TSPAN4 TYMP UNC93B1 UPF1 USF2 VASP WDR1 WDR81 WDTC1 ZC3H12A ZDHHC5 ZNF710 ZNF865 ZYX
